Organism: Mus musculus
Source: Alliance of Genome Resources curated wild-type expression
Aspect: anatomical structure

Genes expressed here (3):
- Dgkk (diacylglycerol kinase kappa): (TS28, immunohistochemistry) PMID:26162297
- Krt10 (keratin 10): (TS28, immunohistochemistry) PMID:26162297
- Krt14 (keratin 14): (TS28, immunohistochemistry) PMID:26162297

Structure: hair follicle of male prepuce
Identifier: EMAPA:36340
Parent terms: part of prepuce of male
